# negative regulation of immune system process

Organism: Gallus gallus
Source: Gene Ontology annotations
Aspect: biological process
Evidence codes: IEA electronic annotation

Any process that stops, prevents, or reduces the frequency, rate, or extent of an immune system process.

Genes annotated directly (2):
- SOX9 (SRY-box 9): involved in, IEA
- ITCH (itchy E3 ubiquitin protein ligase): involved in, IEA

Further genes annotated to more specific terms (204):
A0A8V0XI19 A0A8V0XYT6 A0A8V0YP46 A0A8V0YZH6 A0A8V0ZF08 A0A8V0ZUP5 A0A8V0ZVA9 AARS2 ABHD17A ABHD8 ADIPOQ AHR1A ANXA1 APOA1 ARG2 ASCL2 ATM AXL BANK1 BCL6 BCR BMP4 C1QBP C5 CACTIN
CBL CBLB CCN3 CD200 CD200L CD274 CD59 CDK6 CEBPB CEP63 CLNK CLU CNOT7 CPTP CRTAM CSK CSNK1A1 CST7 DAB2IP DHX58 DLG5 DRD2 DTX4 DUSP1 DUSP22
DUSP3 EIF4E2 ENPP3 ERBIN EZR FADD FAM120C FAM76B FBN1 FBXW7 FER FGR FN1 FOXJ1 FYN GIGYF2 GLI3 GLMN GPATCH3 GPER1 GPNMB GPR137B GPR55 GRAMD4 GRB2
HSPA8 HSPA9 IHH IL10 IL33R INPP5D IRF1 JAK3 LAG3 LAPTM5 LGALS3 LGR4 LOC101750739 LOC419074 LOC770026 LOXL3 LPXN LRCH1 LRFN5 LRRC17 LYAR LYPLAL1 MARCHF5 MC5R METTL3
MFHAS1 MIF MKRN2 MUL1 MYC NCKAP1L NLRC3 NLRC5 NLRX1 NR1D1 NR1H3 OGT OTOP1 OTUD4 PAG1 PARP1 PARP3 PCBP2 PDCD1 PDCD1LG2 PIBF1 PIM1 PLCB1 PLD3 PLD4
PPT1 PRKAR1A PRKDC PRMT5 PSMA1 PTPN2 PTPN22 PTPN6 PTPRC PTPRJ PTPRS QKI RARA RC3H1 RC3H2 RIOK3 RIPOR2 RNF170 RUNX3 SAMHD1 SAMSN1 SARM1 SCRIB SDC4 SERPING1
SFN SFRP1 SH2D1A SLIT2 SMAD6 SMPDL3A SMPDL3B SMURF2 SOX11 SQSTM1 SRC STAP1 STAT2 SYT11 TAPBPL TARBP2 TAX1BP1 TBX21 TGFB2 TGFB3 TGFBR2 THBS1 THY1 TMEM131L TNFAIP3
TNFAIP6 TNFRSF13B TNFRSF21 TRAFD1 TREM2 TRIB1 TRIM32 TRIM65 TSC22D4 TSPAN6 TTLL12 UBASH3A UBQLN1 UFD1 UFL1 USP38 USP5 VSIR VTCN1 YTHDF2 YTHDF3 YWHAE YWHAZ ZBTB7B ZC3H12A
ZDHHC12 ZDHHC18 ZFPM1 ZNFX1

Identifier: GO:0002683
Synonyms: down regulation of immune system process; down-regulation of immune system process; downregulation of immune system process
Parent terms: is a regulation of immune system process; is a negative regulation of biological process
Regulates: negatively regulates immune system process
Child terms with annotated genes: negative regulation of antigen processing and presentation (2); negative regulation of leukocyte migration (11); negative regulation of leukocyte activation (69); negative regulation of immune effector process (33); negative regulation of toll-like receptor signaling pathway (9); negative regulation of toll-like receptor 2 signaling pathway (1); negative regulation of toll-like receptor 4 signaling pathway (6); negative regulation of toll-like receptor 5 signaling pathway (1); negative regulation of cytoplasmic pattern recognition receptor signaling pathway (42); negative regulation of immune response (66); negative regulation of antigen receptor-mediated signaling pathway (17); negative regulation of activation-induced cell death of T cells (3); negative regulation of hemopoiesis (34)
